Gene set: PMC7988717-NIHMS1674683-supplement-6.xlsx-Peaks-DEGs With Overlapping TS And Intragenic SOX17 And ATAC Peaks SOX17
Species: Homo sapiens
Database: Enrichr library Rummagene transcription factors
Study: PMC7988717
Set type: gene sets mined from supplementary tables of open-access papers
Resource: https://rummagene.com/

Genes (204):
ABCA4 ABCG1 ADAM19 ADAMTS1 ADM ADORA1 ALPL AMOT ANKRD13B ANO3 APCDD1 APLN APOB ARHGAP28 ARHGEF15 ARHGEF26 ASIC2 ASPHD2 BCL2 BCL6 BMP6 BMP7 BTK CDC42EP3 CDX2
CGNL1 CNTNAP2 COL12A1 COL13A1 COL15A1 CORO2B CPT1C CRB2 CRIM1 CSGALNACT1 DCBLD1 DGKI DIPK2B DKK2 DLEC1 DLL1 DMRTA2 DOCK9 DPF3 DRC11 DSEL DTX4 ECM1 EFHC2 EGFLAM
EMP1 ENPP1 ENTREP2 EOMES ERBB2 ESRRG FAM124B FAM162A FAM184A FAM222A FBN1 FBXL7 FGFR1 FGFR2 FRAS1 FREM2 FRMD3 FST GAD2 GALNT18 GDPD5 GFRA2 GJA1 GLI3 GMPR
GNA14 GPC3 GPR55 GREB1L GRIK2 GRIK3 GRIK4 GRK5 HAPLN3 HAS2 HLX HMGA2 HOXA10 HS3ST1 HS3ST3B1 HSPG2 IL17RD ITPKB JCAD KCNH1 KCNK10 KITLG LFNG LIMCH1 LRFN5
LRIG3 LRP1 LRP1B LSR MAFB MAMLD1 MAP3K9 MATN2 MGLL MID1 MMP16 MN1 MSX2 MYO18B MYOG NAV2 NCKAP5 NDNF NEO1 NHS NHSL1 NOSTRIN NOTCH4 NOVA2 NRXN1
NTM ONECUT2 PALLD PCDH19 PCDHA10 PCDHA11 PDE4B PDGFB PKIG PKP2 PLEKHD1 PLXNA2 PODXL PRCP PRDM16 PREX2 PRKCB PRRX1 PRSS23 PTPRD RASSF2 RBM24 RBP1 RCAN2 ROBO2
ROBO4 RSPO2 S1PR1 SCUBE1 SCUBE3 SDC2 SDK1 SEMA3A SEMA3G SEPTIN4 SFRP2 SH2D3C SKIDA1 SLIT3 SORBS2 SOX17 SP7 SPTB STEAP3 SVIL SYN2 SYNE2 TCF7L1 TEAD1 TIAM2
TLE1 TLE2 TMEM132C TMEM243 TMTC2 TNC TNFAIP3 TNFRSF19 TOX3 TRMT9B TRPA1 TRPC4 TRPC5 UCHL1 UNC45B USP31 VAT1L VAX1 VCAN VSIR WLS WNT5B XKR4 YAP1 ZDHHC14
ZDHHC21 ZIC3 ZNF366 ZSCAN10
